acetylcholine metabolic process (GO:0008291)
Mus musculus, miEAA, GO Annotations indirect mature

microRNAs (1):
mmu-miR-132-3p
